# sweat gland disease

Organism: Xenopus tropicalis
Source: Alliance of Genome Resources disease annotations
Evidence codes: IEA electronic annotation

A skin disease located in the sweat glands.

Associated genes (3):
- cat (catalase, gene 1): marker via orthology, IEA based on CAT (Hsa)
- cat.2 (catalase, gene 2): marker via orthology, IEA based on CAT (Hsa)
- cat.3 (catalase, gene 3): marker via orthology, IEA based on CAT (Hsa)

Further genes annotated to more specific terms (23):
- ca12 (carbonic anhydrase XII)
- crlf1 (cytokine receptor-like factor 1)
- ntrk1 (neurotrophic receptor tyrosine kinase 1)
- eda (ectodysplasin A)
- krt17 (keratin 17)
- ptgds (prostaglandin D2 synthase)
- clcf1 (cardiotrophin like cytokine factor 1)
- tnf (tumor necrosis factor)
- nfkbia (NFKB inhibitor alpha)
- psen1 (presenilin 1)
- edar (ectodysplasin A receptor)
- edaradd (EDAR associated via death domain)
- klhl7 (kelch like family member 7)
- lef1 (lymphoid enhancer binding factor 1)
- cldn10 (claudin 10)
- ikbkg (inhibitor of nuclear factor kappa B kinase subunit gamma)
- kdf1 (keratinocyte differentiation factor 1)
- dmbt1l (deleted in malignant brain tumors 1 protein like)
- itpr2 (inositol 1,4,5-trisphosphate receptor, type 2)
- traf6 (TNF receptor associated factor 6)
- psenen (presenilin enhancer, gamma-secretase subunit)
- cldn10l (claudin 10 like)
- ncstn (nicastrin)

Identifier: DOID:1383
Synonyms: sweat gland diseases
Parent terms: is a skin disease
Child terms with annotated genes: hypohidrosis (11); hidradenitis (6); Hyperhidrosis (6)
